# Undifferentiated embryonic stem cell, Embryonic stem cell

Organism: Mus musculus
Source: CellMarker 2.0
Tissue: Embryonic stem cell
Condition: normal

Marker genes (1):
- Zfp42 (zinc finger protein 42): experiment (PMID 35090587)

Cell Ontology: CL:0002322
Papers: Reconstruction of dynamic regulatory networks reveals signaling-induced topology changes associated with germ layer specification. Stem cell reports 2022 (PMID 35090587)
